Organism: Schizosaccharomyces pombe
Source: Gene Ontology annotations
Aspect: biological process
Evidence codes: IMP mutant phenotype

Genes annotated directly (1):
- hmt1 (vacuolar phytochelatin and glutathione S-conjugate ABC family transmembrane transporter Hmt1): involved in, IMP PMID:7876244

Further genes annotated to more specific terms (2):
- abc2 (ATP-binding cassette glutathione S-conjugate transporter Abc2)
- abc4 (vacuolar phytochelatin and glutathione S-conjugate ABC family transmembrane transporter Abc4)

GO term: phytochelatin import into vacuole
The directed movement of phytochelatins into the vacuole. Phytochelatins are a group of peptides that bind metals (Cd, Zn, Cu, Pb, Hg) in thiolate coordination complexes.
Identifier: GO:0071995
Synonyms: phytochelatin transport into vacuole
Parent terms: is a vacuolar transmembrane transport; is a phytochelatin transmembrane transport
Child terms with annotated genes: phytochelatin 2 import into vacuole (3)
